Organism: Mus musculus
Source: miEAA, GO Annotations indirect mature

microRNAs (2):
mmu-miR-148a-3p, mmu-miR-297a-5p

microRNA set: negative regulation of humoral immune response mediated by circulating immunoglobulin (GO:0002924)
